Marfan Syndrome
Homo sapiens, DisGeNET, curated associations

UMLS: C0024796
Class: Disease or Syndrome

Associated genes (11):
- FBN1 (fibrillin 1): score 1.00; CLINGEN, CTD, GENOMICS_ENGLAND, ORPHANET, UNIPROT; 60 papers
- TGFBR2 (transforming growth factor beta receptor 2): score 0.50; CTD; 1 papers
- LTBP2 (latent transforming growth factor beta binding protein 2): score 0.41; GENOMICS_ENGLAND; 1 papers
- CBS (cystathionine beta-synthase): score 0.31; GENOMICS_ENGLAND; 1 papers
- MMP2 (matrix metallopeptidase 2): score 0.31; CTD; 1 papers
- MMP9 (matrix metallopeptidase 9): score 0.31; CTD; 1 papers
- NOS2 (nitric oxide synthase 2): score 0.31; CTD; 1 papers
- CAT (catalase): score 0.30; CTD; 1 papers
- LAMC1 (laminin subunit gamma 1): score 0.30; CTD; 1 papers
- SOD1 (superoxide dismutase 1): score 0.30; CTD; 1 papers
- SOD2 (superoxide dismutase 2): score 0.30; CTD; 1 papers
